Disease: autosomal dominant Parkinson disease 1
Species: Homo sapiens
Database: GenCC gene-disease validity submissions
Identifier: MONDO:0008200

Genes (1):
- SNCA (synuclein alpha): strong (autosomal dominant, Genomics England PanelApp)
